# TFEC

Organism: Homo sapiens
Source: Harmonizome dataset JASPAR Predicted Human Transcription Factor Targets 2025
Set type: transcription factor
Association: target gene-transcription factor associations predicted using known transcription factor binding site motifs
Measurement: association by computational motif search

transcription factor EC. This gene encodes a member of the micropthalmia (MiT) family of basic helix-loop-helix leucine zipper transcription factors. MiT transcription factors regulate the expression of target genes by binding to E-box recognition sequences as homo- or heterodimers, and play roles in multiple cellular processes including survival, growth and differentiation. The encoded protein is a transcriptional activator of the nonmuscle myosin II heavy chain-A gene, and may also co-regulate target genes in osteoclasts as a heterodimer with micropthalmia-associated transcription factor. Alternatively spliced transcript variants encoding multiple isoforms have been observed for this gene. [provided by RefSeq, Sep 2011] (NCBI Entrez Gene Database, 22797)

Genes (1463):
TESMIN, SLC39A13-AS1, GTPBP6, GET4, DDX18, UMOD, LAMP1, H4C15, RNF138, TEX28, TKTL1, ALG12, NOSTRIN, TRIP13, KAT5, DVL2, PCNX4, ILF3, PROC, CIART, TRAPPC5, CBFA2T2, ZNF565, CIPC, ADAMTS13,
CDK5RAP3, TAF6L, FAM174C, TNRC6A, GOLGA8B, MTMR9, H2BC4, DENND1A, SACK1F, GKN1, POTEH, FKBP6, GDNF, MZB1, SRMS, DDN, AMDHD2, CRELD2, GALNS, NAPSA, TBC1D3G, ASMTL, BRD9, UBE2Q1, CLCN7,
CUTA, MTHFR, RNASEK, THOC3, PIP4P1, PICALM, MAP4K2, TOMT, MYDGF, ENTHD1, ARF6, MS4A5, PSME3, HRAS, RGS9BP, NPTX2, RBM18, HMGN1, PRR20E, NKIRAS1, SPSB1, CD22, PIP4K2C, KRTAP2-2, FAM184B,
REXO2, DRC3, THAP7, SPNS1, PRTN3, TFDP1, FXYD2, HELT, MAP3K2, MPC1L, ENO1, COPS4, EEF1AKMT4-ECE2, SPMIP10, PCDHA4, RALB, PNMA5, MAPRE2, C1QTNF8, ABCC1, ACOD1, ZZZ3, PCDHGA8, TRIM50, POTEM,
SDE2, COX6A2, FAM25G, STT3A, CADPS, BAX, MSL3B, DUT-AS1, CCNI, PLS3, GIGYF1, ATP7A, PGK1, BLOC1S1, TUG1, MORC2, BLOC1S3, VPS33A, ZFYVE26, CC2D1B, RRAGB, SIRT1, PPY, VPS11, CLCN6,
XKR9, LACTB2, SNRPA, TMEM116, NEURL2, WASHC2A, WASHC2C, HEXA, PNMA6A, TKTL2, BRS3, SLC25A31, LNX1, PSG8, BEX3, PPP1R1B, MRPL33, VXN, HPS1, LAMTOR1, ARFGEF2, EGFL7, HSPBAP1, CREBRF, NFX1,
CENPP, SNX8, PDZD8, SNRPC, CSTB, LRIG3, SYT12, MED26, ACAD9, CHID1, ARL4A, HS3ST1, VAC14, DAPK2, ZNF236, GPRIN2, RGS1, DUSP13B, DUSP13A, VPS72, INS-IGF2, INS, ZNG1A, PIK3IP1, DRAXIN,
TNFRSF10C, WDR55, TCF7L2, OXA1L, PSG3, EIF4G1, MIPEP, TRMO, CCDC169-SOHLH2, AGTRAP, LIMK1, NDUFAF1, PNMA6E, GDF2, HDGFL2, DHDDS, PNMA3, ZNF814, GPHN, TERB1, TXN2, STX1A, LONP1, SUMF1, MAPRE1,
NPRL3, PLEKHG4, SLC25A23, TPSB2, SLC25A32, KIAA0586, CD81, NHLRC1, TGFBRAP1, ARF4, JPH1, MRPL41, UGT1A1, TJP3, KATNAL2, SMIM10L2B, ZSCAN10, LZTS1, ALPP, MCRIP1, PINX1, RNASE7, KICS2, PTH1R, TEX51,
SLC61A1, RRAGD, KRTAP5-7, DNAJC13, S100A7A, KYAT1, SGK3, BIK, ESRRA, ORM1, CCL18, MRPL43, MTHFD2L, KCNH8, RUVBL1, PPT1, PIGW, KRTAP12-4, GOSR2, PRMT9, FXYD4, MRRF, PMPCA, RALGDS, IL2RB,
COL6A2, ASNS, DENND4B, USP29, CEACAM21, NRAS, KCNMB4, KCNIP2, KLK10, ASDURF, SLC23A1, HNRNPCL4, SET, CRB3, KLHL42, ZNF341, MYBBP1A, MEI1, PNLDC1, MACROD1, ZNF771, PRDX3, HSF2, NAT10, SETD6,
CTBP2, UBE2D4, URGCP, MAT1A, TIMM50, SERPINA2, LY9, CCDC194, ZCCHC12, GHITM, GPR160, WWOX, SLC38A3, TANK, SECISBP2, LY6E, NOCT, SUB1, GMEB1, MRPS24, ZNF551, FAM90A1, SLC30A6, CD300LF, NELFCD,
SMYD3, KCNJ2, FHAD1, ZFAND6, AGO1, PGAM5, PNPLA8, INO80, TRIM74, PLTP, MAP3K10, PTX4, LARP1, ZNF57, RAB11FIP2, AK8, RPS19, CLCF1, MRGBP, NEURL3, CEACAM1, CRYBG2, COMTD1, C1QC, PTPRU,
ARPC1B, RAB11FIP1, PAGE1, ACD, SCGB2A2, KDM4C, DERL1, CGREF1, RAD23A, SPTBN4, FHIT, ARMCX5-GPRASP2, DUS4L, CDV3, ARHGAP23, ETV3, PLXNA1, DEFB4A, ZNF239, TDRD1, TET3, TTC9B, DEFA5, FMNL3, LENG1,
STC2, ALPL, KRTAP5-11, CCT6B, QRICH2, ISOC2, ADAP1, ERAP1, UBE2Z, PSG9, CYGB, IQCK, POLR2J3, SCO2, ARC, POTEB3, SLC6A15, XPOT, CHAMP1, ACCSL, UQCR11, TPCN1, SNRPD2, MRI1, P2RY8,
ATP5F1D, ZG16, ZC3H7B, MISP3, KPTN, PCDHGA5, SLC1A7, POTEC, RPL22, RETSAT, LIMS1, OR10H3, POP7, KCNN4, TMEM204, SAA2, KRTAP10-4, GPHRA, RIPPLY3, OR1I1, GCC2, GOLIM4, RNASE12, ATP5PF, SRGAP2,
TTC7A, ABCF1, BTRC, NODAL, GALNT15, TOM1L2, EPS8L2, TTI1, RPRD1B, GRPEL1, MAGOHB, SDF4, MMP28, ZNF835, PRR5-ARHGAP8, SRPX, S100P, HERC3, AKAP17A, MARVELD3, IGF2R, GLYR1, ITGA7, KHSRP, THAP8,
WDR62, AP5Z1, HNRNPH2, HPS5, TSR3, GNPTG, IP6K1, CD248, SBNO1, MED28, KLHL30, GK, UNC13D, RFK, ZMYND12, CHCT1, ATIC, UBE2B, CDKL3, FOXRED2, STMN1, SLC25A13, GNS, TBC1D30, SCAMP3,
SMIM30, HSPE1, STK31, ABCA9, TSPY10, GATD1, SLC25A33, TBC1D17, ATXN3, SPATA45, CCL3, MCM7, MCOLN1, SHMT1, GTF3A, PHF20L1, UBE2E1, OTUD1, LPIN2, VPS16, FAM163B, LIN52, DCTN4, VPS26C, TSNARE1,
ZFP57, AGRP, THRAP3, FBXO2, PLEKHG2, DAZAP1, LRFN4, PEX3, VPS37B, SLC25A12, METAP1D, HNRNPL, RBMY1D, RAB17, CATSPERZ, SPEGNB, KLRG1, PUS7L, NKAIN1, LAMTOR5, OPN1MW3, NFIX, RO60, SPTBN1, NSMCE2,
WASHC5, SEC31A, H2AB2, ADM, RNASE3, LINGO4, MAPK6, TIGD7, ZNF75A, SUV39H1, KLHL31, DIO3, OR2T5, SPINK9, COA7, QTRT1, GIMAP5, MRAS, SYPL2, GIGYF2, ADNP2, PSG11, PPP1R3B, PFKL, GCSH,
COL9A1, FASN, ZNF789, DIP2B, OSGEP, DOP1B, GGT6, DNPH1, UBXN6, TMEM219, SLC22A24, DDHD2, SUPV3L1, ALDH3B2, TIMM8A, MYOCOS, CHAF1A, CYTH4, BCOR, ZNF490, TLX2, PWP1, PRR33, ZNF316, DUS3L,
PTPMT1, OLFM2, STK17A, EIF3B, CCDC169, HADHB, XRCC3, ZFYVE21, FRMD8, PRMT3, ISG15, IFRD2, UBE2V2, BTNL9, OR2A7, SEC14L3, CKMT2, ATP6V1G1, RIMOC1, ATP23, EME1, MMP21, CHMP4B, NXF2B, TUBB6,
SCAPER, BTC, GHRHR, SLC60A2, DHX34, RYR1, GSKIP, GABARAPL1, TRAPPC9, SEMA3E, IL32, SGCA, RMI2, PEPD, SLC20A1, ZNRF3, TLR2, BTBD19, RNF212, SMIM19, BCL2L13, CGB8, SLFN14, SCARA3, DHX35,
CATSPERD, PLPP2, TNFRSF6B, TDRD5, GPRC5C, ALOXE3, CHSY1, SLC38A1, PPIAP39, RAB40C, ARHGAP10, ZBED6, ZC3H11A, LOC102724652, AMN1, HM13, SCMH1, GEMIN5, SNX1, CIAO2A, RPAP1, PHF8, NECAP2, IZUMO2, TULP4,
TEDC2, MMAB, MVK, PPP1R3D, FAM9A, PARVG, FAM47E-STBD1, ZNF778, DPH2, AGTR1, RFC4, KRTAP1-4, STON1-GTF2A1L, RAB3GAP2, HNRNPUL1, AQP6, OAF, NGB, BFSP2, OR8S1, TSPAN32, BIRC7, FOXM1, TULP3, TMEM171,
STAG3, PRR3, WDSUB1, HLA-DMA, DPEP1, TIMM44, ARRDC1, ZNF429, SH2D1B, CHIT1, KRTAP19-1, GLMN, MYL6B, NANOS3, METTL8, USP36, GNAT2, KCNV1, STARD10, SUPT16H, ORM2, CCNYL1, PLA2G2F, OR4F6, HIBCH,
CIBAR1, USP25, GPC4, FOS, MOG, SH2D1A, N4BP1, CNOT7, MTARC1, CCR6, CTSD, MTFR2, HSFX2, SIGMAR1, GALT, ANKRD33, PMM1, SKA3, MRPL57, CXCL16, TCL1B, POLK, TMEM52, KRTAP9-3, BEND3,
WNT7B, ADAM30, TMED7-TICAM2, CD63, RRAGC, SHCBP1, ZNF260, CCL15, CCDC154, SDHB, SLCO4A1, NCCRP1, TEC, CSF2RB, TIMM9, ZNF587, DESI2, TP53BP2, FSTL4, ALOX5, NAGLU, MUC1, DENND2D, HAGHL, AQP5,
TSPAN7, ZBTB2, RBM28, ARMC1, TRIM75, MOGAT1, MAGEA2, CSAG3, UBA5, LACTBL1, BATF, NAPRT, MPZ, ANXA5, ANKRD42, UCHL5, SNX27, FOXL3, AGFG1, HNRNPA1L3, BCL11B, LPIN3, LDAH, ZNF382, ZNF529,
PET117, KRTAP10-10, KRTAP9-9, TWF1, AGO3, OCEL1, PVALEF, SLC20A2, CDCA7L, RNF111, FUT3, FAM117A, MOSPD1, SPRR1B, NDUFAB1, U2AF1L4, PSENEN, ATOH1, BTBD9, SLC25A37, ERLN, EFNA1, DAG1, NPIPA2, UBE2D3,
CLDN4, EIF5AL1, KAT8, WEE1, BCAS3, PRR20G, CRIPTO3, KAT6A, NHS, GAGE12C, GAGE1, GAGE13, GAGE12H, GAGE12J, GAGE12D, GAGE12E, GAGE12F, GAGE12G, GAGE2E, GAGE2A, NMRK2, CLUH, GTF2A1, HHAT, NKX2-6,
RND3, CFH, FXYD1, FBF1, TRIP4, PCLAF, CD55, ANAPC7, ZNF738, SPDYE4, FMN2, NR1I3, RPL7L1, OGN, SULT1A4, FHIP2B, DMAC2, TMEM265, CPEB4, ETF1, MMACHC, RPEL1, EVL, ARRDC5, PLIN5,
CENPM, SMIM45, GMNN, ENOPH1, HNRNPDL, PMVK, ZNF829, SLC19A1, ZNF568, CORO1A, MUC3B, RPS8, PUDP, GLOD5, SNAI1, LRRC37A2, BATF2, CCL3L3, RMDN1, CPNE3, YY2, ALG3, EEF1AKMT4, MAGEA11, MIGA2,
SAP25, ETFBKMT, CPLX3, RPH3A, EEF2K, DCAF4L2, ZAR1L, RRP1B, TMEM259, PAGE5, TAGLN2, JOSD1, SCNN1D, TGFB2, METRNL, CCDC22, TDRD12, MAP2K1, TIPIN, SAMD12, REELD1, TIMM22, FRMD4A, IYD, IFT38,
GALP, POLR3A, DNAJB9, THAP5, PPIH, DFFA, MRPL45, KCNV2, ATP9B, FAM110A, PRPF38B, GMFB, PSG5, ATP6AP1, ARHGAP44, CCL16, SMCHD1, SSTR3, BATF3, SMIM24, SGF29, RNASE1, SCNN1B, MDM4, SLC9C2,
PNPLA2, KLHDC2, RTF1, SLC35H1, TBCEL, LINC02854, TDRD9, ATP5MJ, SLC25A3, MRPL49, FAU, UMODL1, RNF8, CD70, SNRNP35, SDR9C7, ART5, ASXL2, PDZD7, SMG9, PAGE2, PAGE2B, CELA1, GGA2, CEACAM20,
PRAMEF9, COQ6, COLEC11, ZAN, ZMYND15, SKIDA1, NPLOC4, KREMEN2, CES4A, TMEM232, POTEF, HEATR3, SEC61A1, SLITRK3, TNFRSF10D, NLRP12, SERPINF1, EML4, SNRNP48, DDX4, BNIP3L, UBA52, ANGPTL4, EPSTI1, ERAS,
WDR35, HSFX1, CBX2, PARD3B, TMEM17, RRP7A, CCL14, SNX30, CLN6, PPM1H, DUOX1, LYG2, COG3, KIF16B, SLC13A3, SCAND1, SIGLEC14, SPRR2E, SNX9, SERAC1, KDELR3, STK25, BMAL2, GVQW3, CBLL2,
TBC1D28, LRRC8A, AURKC, EPB41L5, SDF2L1, ZNF628, ATP5MC1, PTPRS, RSPO4, BEX2, INPP5D, SMDT1, G6PC3, CATSPERG, GPRC6A, RANBP2, CNEP1R1, SLC25A41, ALKBH5, ZNF428, PPM1E, NEO1, PIK3C2A, KLHDC4, FOXN1,
TNFRSF4, SLC41A2, SGPP2, IRAK3, TP53RK, RASGEF1B, HSP90B1, SLPI, KLRG2, EXOSC5, PTPN23, SPATA19, MAFG, LY96, LHX9, SOS1, CCL17, MPG, NBPF6, DUSP2, MUC7, CALY, LMLN, DRC9, CORO1C,
HSPA9, POLG2, SYCP2, ERCC4, FAM131C, ZNF747, TMEM150A, USP39, CLIC1, FAAH2, UGT1A8, ZNF33A, ETS2, CLCN1, COL1A2, KCNK16, APLP1, SLC25A14, BEST2, RCAN1, H1-8, GADD45B, ZNF860, ZNF32, NOM1,
DDOST, UGT2B7, DGCR6L, CRACDL, RGS2, PER3, BRME1, EMC4, GTF2IRD1, PAPLN, KLF4, NDUFAF5, GALNTL6, TTC38, PDZK1, BAHD1, TBC1D7, ARFGAP3, IFNLR1, ARRB1, CEP70, BDNF, YJU2, R3HCC1L, TUBA4B,
CPT1C, CNDP1, SPATA16, ZEB2, RGS14, MUC5B, ENTR1, TTBK1, NUP205, ECHDC1, QSOX1, HSF4, HNRNPC, GGCT, B3GNT2, FAM241B, AQP12A, ANKRD30BL, THEM5, LRRC3C, GADD45GIP1, CHIC2, KIF22, CDY1B, HRH2,
TMEM134, GLRX, OPN3, COX8C, DNLZ, MCTP2, TMEM175, MYO1E, METTL13, RGS12, STPG3, DYNLRB2, PIR, TMCO4, TPSAB1, NANOS1, EPB41, TEKTIP1, ERVH48-1, HSD17B4, LRRC74A, ANGEL1, MS4A6E, PRXL2B, ZBTB12,
PKMYT1, CCT7, PRADC1, USP9Y, RPA4, CHPT1, HAUS5, ACAP3, STEAP3, PPFIA3, C1QTNF9B, PABPC3, ALX3, REEP3, PRSS57, ELOF1, CCDC122, LCN10, ASPNAT, DTNB, ZFY, ARHGEF11, GGA3, MGRN1, KIR2DL4,
KCNC2, CBX3, SIGLEC8, MNX1, MED12L, YIPF4, ZBTB7B, MAGT1, DDA1, ZNF714, TRNAU1AP, L3MBTL1, PIH1D1, PLOD3, VCL, SGTA, RSPH10B, CTSF, RNF186, CAMKK2, FERMT3, PCBP4, ATP6V1E1, HPD, GNA11,
AZU1, COX4I2, DPF2, TMEM236, LNC-LBCS, SNRNP70, KLC3, IFT122, AQP10, OR9G4, ZNF534, TPCN2, STX3, ZNF420, ZNF438, OLAH, OR13J1, ADGRE5, HNRNPM, XIAP, CDIN1, DDX39A, CLEC18A, CPA4, SEPTIN11,
RETN, CAMLG, NRBP1, MCCC2, RNF10, CLSTN3, SCYGR8, CYP11B1, TRMU, NAALADL2, PIWIL1, SOX3, SNX5, H2BK1, TSPAN16, CYP1A2, SPZ1, GAGE12B, PLEK, SPDYE6, IZUMO4, MOB3A, OSGIN2, HECA, GET3,
ECHDC3, BPY2B, BPY2, SNX22, C5AR1, TRIM6-TRIM34, RPF2, F2RL3, KCNMB3, BOD1, NDUFS7, SLC7A5, ZNF146, SYCP2L, CEP85, OCM2, MPP2, STK11, MAPK14, PLP2, OR52B6, SOX13, H2AC11, CCDC124, RGS3,
CD36, RRM1, MOB1B, DIS3L2, ZNF317, COASY, RNF103-CHMP3, MAN1B1, GGTA1, TMEM102, ATP5IF1, WDR4, NDUFV3, DHRS7B, RPUSD4, SIRAL1, ZNF24, SYT16, RAB26, DRC10, DNHD1, CXCL10, RAB3A, IPO7, PPCDC,
SNN, PRSS58, GPD1, SMCR8, TLE6, MAP7D2, FAM178B, HOXC13, SLC14A2, IFI35, DPH7, MARCO, KRTAP17-1, SCYGR7, ACADSB, IKZF5, OR10G3, HLCS, ASPSCR1, DCLRE1B, BLOC1S6, TFDP3, NPM3, TSPAN4, FAM3B,
GTF3C4, FBN2, VPS26A, PLCG2, SIRAL2, ZNF324B, GPN3, OR2A2, TBC1D3L, TBC1D3I, KCNF1, RSL1D1, C1S, CTSL, NACA, GOLGA6C, CAMK2A, AK4, RDH13, VPREB1, AHI1, EPB41L4B, DDX19B, AARS1, TBC1D3,
TBC1D3B, SPMAP2, CLPS, PPID, TMPRSS6, XAGE1A, VPS35L, TTYH3, TLK2, WDR77, UBE2C, EID3, CD53, PTGES, GPR45, SYNE2, FIBCD1, EIF5, ZBTB45, QRFP, KIF3B, SRFBP1, RARRES2, JRK, M1AP,
ELMOD3, HSD17B1, CIC, HOOK1, ACVR1B, CPT1A, FAM78B, B4GALT7, PRKAG1, AIMP1, FZD9, CCDC43, SLC50A1, SORD, MOGAT3, ASRGL1, FAM107B, NFRKB, LY6S, TAMM41, NEK8, TM4SF19, ERCC6, NDUFAF4, KLF10,
PSMC3IP, NDUFA11, XKR8, SLC25A19, TOR3A, RHBG, GSR, TBC1D3K, CCDC120, SLC45A1, PDCL3, ANXA8L1, PKN2, NAA20, NR2C1, FN3K, NCR3LG1, TSSK1B, RBPJL, MYPN, TRAF7, EDARADD, ANP32B, DDX10, TFEB,
WDR89, CT45A8, DTD1, TCF3, TMEM37, IMPDH2, PODN, SPANXA2, PARD6B, CEP295, HOXA4, OR13C4, PRPH2, RIPK4, CFAP276, USP2, USP32, ZBTB44, RRAD, DDX56, RAB2A, SMCO4, AACS, CYP11B2, PLEKHH2,
KIF6, NCOA3, CARTPT, PSMG2, CTTN, SMIM1, QTGAL, BTF3L4, DYNLT2B, RFC3, MANSC1, ARMH4, NUPR2, CT45A10, MTRES1, FAH, NCK1, CATSPERQ, EIF4E2, AKR1B1, BIVM-ERCC5, SLC47A2, BIVM, GPHA2, BRSK2,
KANSL1, SOWAHB, SLC6A12, PPP2R2D, CTNNBIP1, GPR12, SIGLEC11, PLD3, SYNRG, GAA, MTDH, ATG3, VN1R2

Link: https://ncbi.nlm.nih.gov/gene/22797
